Stomoxys calcitrans: curated Gene Ontology annotations
Source: UniProt-GOA
Evidence codes: IDA direct assay; TAS traceable author statement

extracellular region (cellular component, GO:0005576)
- Q8T9R8 (Stomoxyn): located in, TAS PMID:12372834

defense response to fungus (biological process, GO:0050832)
- Q8T9R8: involved in, IDA PMID:12372834

xenobiotic metabolic process (biological process, GO:0006805)
- Q8T9R8: involved in, IDA PMID:12372834
